Gene set: hypoglycemic coma
Species: Homo sapiens
Database: Harmonizome dataset DISEASES Text-mining Gene-Disease Association Evidence Scores
Set type: disease
Association: gene-disease associations from automated text-mining of biomedical literature
Measurement: association by text-mining

Genes (29):
- INS (insulin)
- GBP3 (guanylate binding protein 3)
- GCG (glucagon)
- CKAP5 (cytoskeleton associated protein 5)
- NTF3 (neurotrophin 3)
- ATL1 (atlastin GTPase 1)
- BDNF (brain derived neurotrophic factor)
- HBA1 (hemoglobin subunit alpha 1)
- POMC (proopiomelanocortin)
- HBA2 (hemoglobin subunit alpha 2)
- GLUD1 (glutamate dehydrogenase 1)
- MARCKS (myristoylated alanine rich protein kinase C substrate)
- PRODH (proline dehydrogenase 1)
- GLS2 (glutaminase 2)
- SST (somatostatin)
- HADHA (hydroxyacyl-CoA dehydrogenase trifunctional multienzyme complex subunit alpha)
- OGDH (oxoglutarate dehydrogenase)
- NGF (nerve growth factor)
- GRM1 (glutamate metabotropic receptor 1)
- IGF2 (insulin like growth factor 2)
- MDH2 (malate dehydrogenase 2)
- MDH1 (malate dehydrogenase 1)
- ALLC (allantoicase)
- GLS (glutaminase)
- MEN1 (menin 1)
- NDUFS4 (NADH:ubiquinone oxidoreductase subunit S4)
- IGFBP3 (insulin like growth factor binding protein 3)
- CRH (corticotropin releasing hormone)
- CA4 (carbonic anhydrase 4)
